ZNF708
Homo sapiens, miEAA, NPInter mature

microRNAs (23):
hsa-miR-183-3p hsa-miR-501-3p hsa-miR-3159 hsa-miR-7-2-3p hsa-miR-23b-3p hsa-miR-495-3p hsa-miR-3167 hsa-miR-302c-3p hsa-miR-7-1-3p hsa-miR-876-3p hsa-miR-1323 hsa-miR-590-3p hsa-miR-575 hsa-miR-186-3p hsa-miR-2116-3p hsa-miR-502-3p hsa-miR-541-3p hsa-miR-130a-3p hsa-miR-3200-3p hsa-miR-548o-3p hsa-miR-3065-3p hsa-miR-23a-3p hsa-miR-581
